Organism: Drosophila melanogaster
Source: Gene Ontology annotations
Aspect: cellular component
Evidence codes: IDA direct assay; NAS non-traceable author statement; TAS traceable author statement

Genes annotated directly (9):
- CG32267 (uncharacterized protein): part of, NAS PMID:15304338; IDA PMID:36517509; NAS PMID:36517509; IDA PMID:39575538
- CG34200 (uncharacterized protein): part of, NAS PMID:15304338; IDA PMID:36517509; NAS PMID:36517509; IDA PMID:39575538
- mge (maggie): part of, NAS PMID:15304338; IDA PMID:36517509; NAS PMID:36517509; IDA PMID:39575538
- Tom20 (Translocase of outer membrane 20): part of, IDA PMID:36517509; NAS PMID:36517509; IDA PMID:39575538
- Tom40 (Translocase of outer membrane 40): part of, IDA PMID:36517509; NAS PMID:36517509; IDA PMID:39575538
- Tom7 (Translocase of outer membrane 7): part of, NAS PMID:15304338; IDA PMID:36517509; NAS PMID:36517509; IDA PMID:39575538
- Tom70 (Translocase of outer membrane 70): part of, NAS PMID:15304338; IDA PMID:36517509; NAS PMID:36517509; TAS PMID:39575538
- tomboy20 (tomboy20): part of, NAS PMID:15304338
- tomboy40 (tomboy40): part of, NAS PMID:15304338

GO term: TOM complex
A large mitochondrial outer membrane translocase complex that mediates transport of proteins into mitochondrial compartments. TOM transports beta-barrel precursors across the outer membrane and the sorting and assembly machinery (SAM complex) inserts them into the target membrane.
Identifier: GO:0140596
Synonyms: translocase of the outer mitochondrial membrane
Parent terms: is a mitochondrial outer membrane translocase complex
